Organism: Mus musculus
Source: miEAA, KEGG mature

microRNAs (20):
mmu-miR-124-3p, mmu-miR-150-5p, mmu-miR-1960, mmu-miR-1971, mmu-miR-1981-5p, mmu-miR-26a-5p, mmu-miR-3082-5p, mmu-miR-3087-3p, mmu-miR-3105-5p, mmu-miR-3110-5p, mmu-miR-3470b, mmu-miR-3473c, mmu-miR-3473d, mmu-miR-5125, mmu-miR-5127, mmu-miR-665-3p, mmu-miR-674-5p, mmu-miR-741-3p, mmu-miR-758-3p, mmu-miR-9-5p

microRNA set: alpha-Linolenic acid metabolism
